GAD Gene-Disease Associations
Organism: Homo sapiens
Source: Harmonizome
Gene-disease associations curated from genetic association studies

## 1,3-butadiene toxicity
disease cluster belonging to disease group pharmacogenomic (Genetic Association Database)
Genes: EPHX1

## hypertension; preeclampsia
disease cluster belonging to disease group cardiovascular (Genetic Association Database)
Genes: CLU

## vasoconstriction, coronary
disease cluster belonging to disease group cardiovascular (Genetic Association Database)
Genes: GNB3

## monosymptomatic psychotic disorder
disease cluster belonging to disease group unknown (Genetic Association Database)
Genes: HLA-A

## dystonia; psychomotor disorders; syndrome
disease cluster belonging to disease group unknown (Genetic Association Database)
Genes: APOE, MAPT

## atherosclerosis, coronary; hematology indices
disease cluster belonging to disease group cardiovascular (Genetic Association Database)
Genes: ITGA2

## atherosclerosis; inflammation
disease cluster belonging to disease group cardiovascular (Genetic Association Database)
Genes: IL6, LEPR

## attention-deficit/hyperactivity disorder
A specific developmental disorder that is characterized by co-existence of attentional problems and hyperactivity, with each behavior occurring infrequently alone and symptoms starting before seven years of age. (Human Disease Ontology, DOID_1094)
Genes: DBH

## hip dislocation, congenital; joint instability
disease cluster belonging to disease group unknown (Genetic Association Database)
Genes: TBX4

## movement disorders
Genes: COMT, DPP6, SOD2

## atrophy; huntington disease
disease cluster belonging to disease group unknown (Genetic Association Database)
Genes: HTT

## subconjunctival hemorrhage
Bleeding beneath the mucous membrane that lines the inner surface of the eyelid. (Human Phenotype Ontology, HP_0011896)
Genes: F13A1

## organophosphate toxicity
disease cluster belonging to disease group pharmacogenomic (Genetic Association Database)
Genes: BCHE, PON1

## arthralgia; osteoarthritis, hip
disease cluster belonging to disease group unknown (Genetic Association Database)
Genes: COMT

## alveolitis, extrinsic allergic;
Genes: TAP1

## otitis media
A otitis which involves inflammation of the middle ear. (Human Disease Ontology, DOID_10754)
Genes: FCGR2A, MBL2, SFTPA1, SFTPA2

## hereditary leiomyomatosis
Hereditary leiomyomatosis and renal cell cancer (HLRCC) is a hereditary cancer syndrome characterized by a predisposition to cutaneous and uterine leiomyomas and, in some families, to renal cell cancer. (Orphanet Rare Disease Ontology, Orphanet_523)
Genes: FH

## digeorge syndrome
A T cell deficiency disease that is the result of a large deletion of chromosome 22 which includes the DGS gene needed for development of the thymus and related glands with subsequent lack of T-cell production. (Human Disease Ontology, DOID_11198)
Genes: COMT

## clinical tuberculosis
disease cluster belonging to disease group infection (Genetic Association Database)
Genes: HLA-DQB1

## glomerulosclerosis, focal
disease cluster belonging to disease group renal (Genetic Association Database)
Genes: PON1

## coronary restenosis;
Genes: IL1B, IL38, IL1RN

## methamphetamine psychotic disorder
disease cluster belonging to disease group unknown (Genetic Association Database)
Genes: COMT

## postoperative hemorrhage
Genes: NFKB1, SERPINE1

## ehlers-danlos syndrome type iv
Genes: COL3A1

## atopic asthma
disease cluster belonging to disease group immune (Genetic Association Database)
Genes: IFNG, IL13, IL4

## coronary artery bypass
Surgical therapy of ischemic coronary artery disease achieved by grafting a section of saphenous vein, internal mammary artery, or other substitute between the aorta and the obstructed coronary artery distal to the obstructive lesion. (Experimental Factor Ontology, EFO_0003776)
Genes: VEGFA

## hyperinsulinism
Genes: IL6

## anticoagulant complications
disease cluster belonging to disease group metabolic (Genetic Association Database)
Genes: ABCB1, CYP2C19, CYP2C9, CYP2D6, CYP3A5, VKORC1

## atrophy; memory disorders
disease cluster belonging to disease group unknown (Genetic Association Database)
Genes: BDNF

## delirium tremens
disease cluster belonging to disease group chemdependency (Genetic Association Database)
Genes: DRD2, SLC6A4

